Gene set: Cap2 (id:80)
Species: Homo sapiens
Database: Enrichr library HuBMAP ASCT plus B augmented w RNAseq Coexpression
Set type: marker genes of a cell type
Resource: https://hubmapconsortium.github.io/ccf-asct-reporter/

Genes (101):
ACKR1 ADCY5 ADGRF5 ADGRL4 APLN APLNR AQP1 ARHGEF15 ARHGEF17 ATP1A2 BGN C1orf115 C1QTNF5 CA4 CADM3 CCDC85A CCM2L CDH5 CHST1 CLDN5 CLEC14A CLEC4GP1 CNTFR CORO2B COX4I2
CPE CRYAB CYYR1 DAAM2 DAB2IP DLL4 ECSCR EDNRB EGFL7 ENTREP1 EPN2 EXOC3L1 FAM107A FAM162B FBXL7 FHL5 GJA4 GPIHBP1 GPR17 GPRC5B HSPA12B HSPB6 HSPB8 HTRA1 IL34
KDR LDB2 LGI4 LRP3 LYVE1 MAPK3 NES NXPH3 OLFM1 PCDH1 PCDHB4 PINK1 PKDCC PLP1 PPP1R1B PTH1R RAI2 RAMP2 RAMP3 RAPGEF3 RASL12 RCAN2 RGS11 RGS5 RNF112
ROBO4 SCN4B SELENBP1 SEMA3G SHANK3 SHC2 SHISA4 SLC6A8 SOX17 SOX18 SPARCL1 SPOCK1 SYN2 SYNDIG1 SYNPO TCEAL7 TEK TM4SF18 TMEM132C TMEM47 TRIL TSPAN9 VWF WASF3 ZBTB47
ZNF423
